Set: Sialophorin -> CTNNB/MYC/TP53 Signaling
Species: Homo sapiens
Database: Enrichr library Elsevier Pathway Collection
Set type: genes taking part in a curated pathway
Resource: http://www.transgene.ru/disease-pathways/

Genes (25):
CDKN2A, CTNNB1, DAXX, EZR, FCN1, HIPK2, ICAM1, LEF1, LGALS1, LGALS3, MAP2K3, MAP2K4, MAP2K6, MAP3K5, MAPK14, MDM2, MSN, MYC, NLK, RDX, RPL10, SELE, SIGLEC1, SPN, TP53
